Organism: Homo sapiens
Source: GTRD 20.06 (part 4 of 10)
Method: at least one ChIP-seq meta-cluster of the factor in the promoter, -1000 to +100 bp from the transcription start site

Bound genes, continued:
ENSG00000229766 ENSG00000229792 ENSG00000229805 ENSG00000229815 ENSG00000229831 ENSG00000229862 ENSG00000229910 ENSG00000229931 ENSG00000229947 ENSG00000229970 ENSG00000229979 ENSG00000229989 ENSG00000230005 ENSG00000230021 ENSG00000230022 ENSG00000230024 ENSG00000230056 ENSG00000230061 ENSG00000230067 ENSG00000230079 ENSG00000230084 ENSG00000230091 ENSG00000230092 ENSG00000230098 ENSG00000230112
ENSG00000230118 ENSG00000230121 ENSG00000230124 ENSG00000230138 ENSG00000230140 ENSG00000230142 ENSG00000230157 ENSG00000230165 ENSG00000230183 ENSG00000230185 ENSG00000230192 ENSG00000230201 ENSG00000230212 ENSG00000230244 ENSG00000230258 ENSG00000230290 ENSG00000230295 ENSG00000230309 ENSG00000230310 ENSG00000230312 ENSG00000230313 ENSG00000230331 ENSG00000230337 ENSG00000230375 ENSG00000230385
ENSG00000230400 ENSG00000230415 ENSG00000230428 ENSG00000230433 ENSG00000230434 ENSG00000230438 ENSG00000230457 ENSG00000230482 ENSG00000230500 ENSG00000230521 ENSG00000230525 ENSG00000230530 ENSG00000230533 ENSG00000230546 ENSG00000230555 ENSG00000230562 ENSG00000230570 ENSG00000230593 ENSG00000230604 ENSG00000230612 ENSG00000230618 ENSG00000230621 ENSG00000230630 ENSG00000230634 ENSG00000230641
ENSG00000230647 ENSG00000230658 ENSG00000230690 ENSG00000230695 ENSG00000230703 ENSG00000230710 ENSG00000230731 ENSG00000230739 ENSG00000230789 ENSG00000230807 ENSG00000230832 ENSG00000230866 ENSG00000230879 ENSG00000230910 ENSG00000230911 ENSG00000230914 ENSG00000230918 ENSG00000230946 ENSG00000230955 ENSG00000230982 ENSG00000230992 ENSG00000231011 ENSG00000231017 ENSG00000231034 ENSG00000231070
ENSG00000231071 ENSG00000231086 ENSG00000231113 ENSG00000231124 ENSG00000231150 ENSG00000231154 ENSG00000231160 ENSG00000231169 ENSG00000231170 ENSG00000231188 ENSG00000231196 ENSG00000231210 ENSG00000231222 ENSG00000231292 ENSG00000231294 ENSG00000231300 ENSG00000231304 ENSG00000231310 ENSG00000231334 ENSG00000231335 ENSG00000231346 ENSG00000231362 ENSG00000231366 ENSG00000231369 ENSG00000231392
ENSG00000231409 ENSG00000231424 ENSG00000231441 ENSG00000231461 ENSG00000231468 ENSG00000231470 ENSG00000231516 ENSG00000231529 ENSG00000231544 ENSG00000231547 ENSG00000231564 ENSG00000231566 ENSG00000231579 ENSG00000231584 ENSG00000231622 ENSG00000231648 ENSG00000231655 ENSG00000231702 ENSG00000231703 ENSG00000231711 ENSG00000231747 ENSG00000231755 ENSG00000231764 ENSG00000231770 ENSG00000231793
ENSG00000231802 ENSG00000231808 ENSG00000231840 ENSG00000231855 ENSG00000231856 ENSG00000231878 ENSG00000231881 ENSG00000231888 ENSG00000231905 ENSG00000231906 ENSG00000231909 ENSG00000231916 ENSG00000231920 ENSG00000231991 ENSG00000231996 ENSG00000232022 ENSG00000232032 ENSG00000232046 ENSG00000232057 ENSG00000232059 ENSG00000232065 ENSG00000232068 ENSG00000232080 ENSG00000232090 ENSG00000232096
ENSG00000232098 ENSG00000232104 ENSG00000232115 ENSG00000232117 ENSG00000232118 ENSG00000232121 ENSG00000232162 ENSG00000232202 ENSG00000232203 ENSG00000232208 ENSG00000232212 ENSG00000232220 ENSG00000232238 ENSG00000232240 ENSG00000232259 ENSG00000232298 ENSG00000232352 ENSG00000232387 ENSG00000232406 ENSG00000232412 ENSG00000232445 ENSG00000232455 ENSG00000232457 ENSG00000232474 ENSG00000232480
ENSG00000232486 ENSG00000232493 ENSG00000232504 ENSG00000232505 ENSG00000232554 ENSG00000232568 ENSG00000232576 ENSG00000232595 ENSG00000232599 ENSG00000232610 ENSG00000232624 ENSG00000232654 ENSG00000232663 ENSG00000232675 ENSG00000232699 ENSG00000232725 ENSG00000232728 ENSG00000232743 ENSG00000232783 ENSG00000232787 ENSG00000232807 ENSG00000232848 ENSG00000232855 ENSG00000232873 ENSG00000232874
ENSG00000232879 ENSG00000232897 ENSG00000232912 ENSG00000232917 ENSG00000232928 ENSG00000233008 ENSG00000233021 ENSG00000233033 ENSG00000233037 ENSG00000233038 ENSG00000233040 ENSG00000233047 ENSG00000233055 ENSG00000233058 ENSG00000233073 ENSG00000233081 ENSG00000233098 ENSG00000233108 ENSG00000233109 ENSG00000233117 ENSG00000233124 ENSG00000233139 ENSG00000233143 ENSG00000233170 ENSG00000233203
ENSG00000233225 ENSG00000233246 ENSG00000233255 ENSG00000233259 ENSG00000233263 ENSG00000233268 ENSG00000233270 ENSG00000233275 ENSG00000233292 ENSG00000233333 ENSG00000233357 ENSG00000233387 ENSG00000233396 ENSG00000233410 ENSG00000233456 ENSG00000233473 ENSG00000233483 ENSG00000233487 ENSG00000233491 ENSG00000233492 ENSG00000233509 ENSG00000233516 ENSG00000233529 ENSG00000233542 ENSG00000233547
ENSG00000233581 ENSG00000233583 ENSG00000233609 ENSG00000233613 ENSG00000233643 ENSG00000233664 ENSG00000233665 ENSG00000233672 ENSG00000233684 ENSG00000233705 ENSG00000233711 ENSG00000233720 ENSG00000233723 ENSG00000233730 ENSG00000233747 ENSG00000233766 ENSG00000233780 ENSG00000233797 ENSG00000233806 ENSG00000233821 ENSG00000233825 ENSG00000233829 ENSG00000233830 ENSG00000233836 ENSG00000233840
ENSG00000233854 ENSG00000233858 ENSG00000233860 ENSG00000233868 ENSG00000233871 ENSG00000233877 ENSG00000233885 ENSG00000233902 ENSG00000233933 ENSG00000233937 ENSG00000233951 ENSG00000233971 ENSG00000233996 ENSG00000233998 ENSG00000234001 ENSG00000234004 ENSG00000234008 ENSG00000234041 ENSG00000234061 ENSG00000234062 ENSG00000234076 ENSG00000234087 ENSG00000234117 ENSG00000234119 ENSG00000234170
ENSG00000234174 ENSG00000234177 ENSG00000234193 ENSG00000234233 ENSG00000234261 ENSG00000234265 ENSG00000234282 ENSG00000234323 ENSG00000234332 ENSG00000234336 ENSG00000234350 ENSG00000234354 ENSG00000234355 ENSG00000234356 ENSG00000234384 ENSG00000234406 ENSG00000234457 ENSG00000234476 ENSG00000234478 ENSG00000234489 ENSG00000234494 ENSG00000234502 ENSG00000234509 ENSG00000234535 ENSG00000234556
ENSG00000234567 ENSG00000234568 ENSG00000234569 ENSG00000234590 ENSG00000234614 ENSG00000234620 ENSG00000234625 ENSG00000234647 ENSG00000234648 ENSG00000234663 ENSG00000234664 ENSG00000234678 ENSG00000234680 ENSG00000234685 ENSG00000234688 ENSG00000234689 ENSG00000234690 ENSG00000234692 ENSG00000234695 ENSG00000234699 ENSG00000234713 ENSG00000234724 ENSG00000234767 ENSG00000234775 ENSG00000234784
ENSG00000234789 ENSG00000234800 ENSG00000234811 ENSG00000234813 ENSG00000234816 ENSG00000234832 ENSG00000234872 ENSG00000234886 ENSG00000234927 ENSG00000234961 ENSG00000234962 ENSG00000234997 ENSG00000234999 ENSG00000235010 ENSG00000235013 ENSG00000235021 ENSG00000235035 ENSG00000235042 ENSG00000235045 ENSG00000235050 ENSG00000235051 ENSG00000235058 ENSG00000235060 ENSG00000235072 ENSG00000235079
ENSG00000235083 ENSG00000235084 ENSG00000235102 ENSG00000235121 ENSG00000235151 ENSG00000235159 ENSG00000235181 ENSG00000235189 ENSG00000235200 ENSG00000235214 ENSG00000235237 ENSG00000235280 ENSG00000235285 ENSG00000235290 ENSG00000235298 ENSG00000235303 ENSG00000235308 ENSG00000235325 ENSG00000235338 ENSG00000235339 ENSG00000235354 ENSG00000235361 ENSG00000235363 ENSG00000235369 ENSG00000235386
ENSG00000235408 ENSG00000235410 ENSG00000235416 ENSG00000235420 ENSG00000235424 ENSG00000235491 ENSG00000235494 ENSG00000235497 ENSG00000235501 ENSG00000235513 ENSG00000235522 ENSG00000235549 ENSG00000235555 ENSG00000235563 ENSG00000235579 ENSG00000235586 ENSG00000235609 ENSG00000235619 ENSG00000235656 ENSG00000235669 ENSG00000235679 ENSG00000235685 ENSG00000235701 ENSG00000235775 ENSG00000235790
ENSG00000235808 ENSG00000235819 ENSG00000235848 ENSG00000235857 ENSG00000235859 ENSG00000235868 ENSG00000235888 ENSG00000235901 ENSG00000235910 ENSG00000235911 ENSG00000235924 ENSG00000235926 ENSG00000235937 ENSG00000235944 ENSG00000235945 ENSG00000235957 ENSG00000235964 ENSG00000235967 ENSG00000236008 ENSG00000236015 ENSG00000236018 ENSG00000236021 ENSG00000236053 ENSG00000236056 ENSG00000236068
ENSG00000236080 ENSG00000236086 ENSG00000236094 ENSG00000236107 ENSG00000236153 ENSG00000236164 ENSG00000236200 ENSG00000236208 ENSG00000236248 ENSG00000236255 ENSG00000236269 ENSG00000236292 ENSG00000236307 ENSG00000236318 ENSG00000236333 ENSG00000236347 ENSG00000236352 ENSG00000236365 ENSG00000236411 ENSG00000236420 ENSG00000236442 ENSG00000236445 ENSG00000236473 ENSG00000236474 ENSG00000236476
ENSG00000236505 ENSG00000236514 ENSG00000236519 ENSG00000236527 ENSG00000236555 ENSG00000236569 ENSG00000236591 ENSG00000236612 ENSG00000236616 ENSG00000236617 ENSG00000236643 ENSG00000236646 ENSG00000236658 ENSG00000236677 ENSG00000236695 ENSG00000236717 ENSG00000236750 ENSG00000236751 ENSG00000236790 ENSG00000236807 ENSG00000236811 ENSG00000236834 ENSG00000236861 ENSG00000236869 ENSG00000236877
ENSG00000236894 ENSG00000236911 ENSG00000236928 ENSG00000236936 ENSG00000236993 ENSG00000237004 ENSG00000237008 ENSG00000237021 ENSG00000237053 ENSG00000237054 ENSG00000237072 ENSG00000237074 ENSG00000237082 ENSG00000237092 ENSG00000237118 ENSG00000237126 ENSG00000237127 ENSG00000237138 ENSG00000237139 ENSG00000237141 ENSG00000237148 ENSG00000237166 ENSG00000237170 ENSG00000237173 ENSG00000237193
ENSG00000237194 ENSG00000237217 ENSG00000237234 ENSG00000237259 ENSG00000237273 ENSG00000237276 ENSG00000237298 ENSG00000237301 ENSG00000237317 ENSG00000237331 ENSG00000237336 ENSG00000237352 ENSG00000237361 ENSG00000237396 ENSG00000237436 ENSG00000237438 ENSG00000237451 ENSG00000237493 ENSG00000237499 ENSG00000237550 ENSG00000237553 ENSG00000237555 ENSG00000237557 ENSG00000237580 ENSG00000237590
ENSG00000237601 ENSG00000237606 ENSG00000237609 ENSG00000237637 ENSG00000237653 ENSG00000237704 ENSG00000237719 ENSG00000237753 ENSG00000237754 ENSG00000237758 ENSG00000237775 ENSG00000237786 ENSG00000237797 ENSG00000237831 ENSG00000237842 ENSG00000237849 ENSG00000237854 ENSG00000237864 ENSG00000237875 ENSG00000237879 ENSG00000237887 ENSG00000237892 ENSG00000237938 ENSG00000237945 ENSG00000237947
ENSG00000237953 ENSG00000237955 ENSG00000237978 ENSG00000237980 ENSG00000237990 ENSG00000238018 ENSG00000238042 ENSG00000238045 ENSG00000238058 ENSG00000238076 ENSG00000238082 ENSG00000238092 ENSG00000238123 ENSG00000238132 ENSG00000238141 ENSG00000238143 ENSG00000238156 ENSG00000238164 ENSG00000238166 ENSG00000238221 ENSG00000238224 ENSG00000238231 ENSG00000238251 ENSG00000238266 ENSG00000238279
ENSG00000238287 ENSG00000238290 ENSG00000238755 ENSG00000239112 ENSG00000239210 ENSG00000239254 ENSG00000239263 ENSG00000239265 ENSG00000239280 ENSG00000239332 ENSG00000239405 ENSG00000239435 ENSG00000239445 ENSG00000239500 ENSG00000239523 ENSG00000239524 ENSG00000239528 ENSG00000239552 ENSG00000239556 ENSG00000239569 ENSG00000239600 ENSG00000239614 ENSG00000239626 ENSG00000239641 ENSG00000239696
ENSG00000239736 ENSG00000239793 ENSG00000239828 ENSG00000239881 ENSG00000239899 ENSG00000239911 ENSG00000239917 ENSG00000239926 ENSG00000239944 ENSG00000239969 ENSG00000239985 ENSG00000240006 ENSG00000240050 ENSG00000240063 ENSG00000240131 ENSG00000240163 ENSG00000240216 ENSG00000240231 ENSG00000240265 ENSG00000240338 ENSG00000240427 ENSG00000240429 ENSG00000240489 ENSG00000240524 ENSG00000240535
ENSG00000240634 ENSG00000240652 ENSG00000240708 ENSG00000240759 ENSG00000240774 ENSG00000240790 ENSG00000240793 ENSG00000240804 ENSG00000240875 ENSG00000240914 ENSG00000240974 ENSG00000240992 ENSG00000241098 ENSG00000241114 ENSG00000241143 ENSG00000241146 ENSG00000241202 ENSG00000241228 ENSG00000241255 ENSG00000241358 ENSG00000241383 ENSG00000241411 ENSG00000241456 ENSG00000241592 ENSG00000241636
ENSG00000241641 ENSG00000241690 ENSG00000241738 ENSG00000241754 ENSG00000241767 ENSG00000241907 ENSG00000241950 ENSG00000241975 ENSG00000241985 ENSG00000241990 ENSG00000241991 ENSG00000241993 ENSG00000242073 ENSG00000242136 ENSG00000242147 ENSG00000242151 ENSG00000242154 ENSG00000242156 ENSG00000242162 ENSG00000242180 ENSG00000242198 ENSG00000242242 ENSG00000242244 ENSG00000242267 ENSG00000242272
ENSG00000242307 ENSG00000242308 ENSG00000242337 ENSG00000242444 ENSG00000242531 ENSG00000242552 ENSG00000242602 ENSG00000242634 ENSG00000242683 ENSG00000242687 ENSG00000242729 ENSG00000242737 ENSG00000242759 ENSG00000242770 ENSG00000242791 ENSG00000242816 ENSG00000242849 ENSG00000242850 ENSG00000242911 ENSG00000242915 ENSG00000242970 ENSG00000243016 ENSG00000243024 ENSG00000243044 ENSG00000243085
ENSG00000243193 ENSG00000243225 ENSG00000243243 ENSG00000243251 ENSG00000243280 ENSG00000243300 ENSG00000243402 ENSG00000243440 ENSG00000243453 ENSG00000243479 ENSG00000243491 ENSG00000243501 ENSG00000243507 ENSG00000243538 ENSG00000243568 ENSG00000243583 ENSG00000243664 ENSG00000243675 ENSG00000243680 ENSG00000243744 ENSG00000243766 ENSG00000243802 ENSG00000243822 ENSG00000243831 ENSG00000243864
ENSG00000243930 ENSG00000243961 ENSG00000244036 ENSG00000244061 ENSG00000244153 ENSG00000244158 ENSG00000244167 ENSG00000244239 ENSG00000244247 ENSG00000244265 ENSG00000244281 ENSG00000244286 ENSG00000244300 ENSG00000244301 ENSG00000244346 ENSG00000244381 ENSG00000244422 ENSG00000244479 ENSG00000244513 ENSG00000244541 ENSG00000244559 ENSG00000244560 ENSG00000244573 ENSG00000244619 ENSG00000244627
ENSG00000244649 ENSG00000244652 ENSG00000244668 ENSG00000244676 ENSG00000244879 ENSG00000245059 ENSG00000245112 ENSG00000245261 ENSG00000245281 ENSG00000245322 ENSG00000245330 ENSG00000245385 ENSG00000245468 ENSG00000245526 ENSG00000245552 ENSG00000245694 ENSG00000245750 ENSG00000245768 ENSG00000245904 ENSG00000245910 ENSG00000245958 ENSG00000246250 ENSG00000246263 ENSG00000246323 ENSG00000246334
ENSG00000246560 ENSG00000246575 ENSG00000246851 ENSG00000246877 ENSG00000246889 ENSG00000246898 ENSG00000246982 ENSG00000247049 ENSG00000247199 ENSG00000247311 ENSG00000247317 ENSG00000247324 ENSG00000247373 ENSG00000247570 ENSG00000247699 ENSG00000247735 ENSG00000247844 ENSG00000247853 ENSG00000247872 ENSG00000247903 ENSG00000247993 ENSG00000248015 ENSG00000248019 ENSG00000248050 ENSG00000248092
ENSG00000248101 ENSG00000248113 ENSG00000248121 ENSG00000248156 ENSG00000248160 ENSG00000248161 ENSG00000248170 ENSG00000248216 ENSG00000248222 ENSG00000248227 ENSG00000248235 ENSG00000248275 ENSG00000248278 ENSG00000248286 ENSG00000248288 ENSG00000248334 ENSG00000248337 ENSG00000248343 ENSG00000248397 ENSG00000248444 ENSG00000248458 ENSG00000248503 ENSG00000248515 ENSG00000248517 ENSG00000248531
ENSG00000248537 ENSG00000248538 ENSG00000248554 ENSG00000248574 ENSG00000248577 ENSG00000248585 ENSG00000248587 ENSG00000248641 ENSG00000248651 ENSG00000248668 ENSG00000248674 ENSG00000248687 ENSG00000248693 ENSG00000248702 ENSG00000248716 ENSG00000248727 ENSG00000248739 ENSG00000248740 ENSG00000248752 ENSG00000248794 ENSG00000248807 ENSG00000248817 ENSG00000248840 ENSG00000248846 ENSG00000248861
ENSG00000248884 ENSG00000248903 ENSG00000248909 ENSG00000248924 ENSG00000248925 ENSG00000248942 ENSG00000248949 ENSG00000248966 ENSG00000248978 ENSG00000248993 ENSG00000248996 ENSG00000249026 ENSG00000249031 ENSG00000249050 ENSG00000249055 ENSG00000249057 ENSG00000249069 ENSG00000249071 ENSG00000249084 ENSG00000249085 ENSG00000249096 ENSG00000249112 ENSG00000249116 ENSG00000249127 ENSG00000249141
ENSG00000249149 ENSG00000249157 ENSG00000249209 ENSG00000249210 ENSG00000249237 ENSG00000249238 ENSG00000249240 ENSG00000249249 ENSG00000249262 ENSG00000249266 ENSG00000249312 ENSG00000249319 ENSG00000249330 ENSG00000249332 ENSG00000249333 ENSG00000249352 ENSG00000249359 ENSG00000249365 ENSG00000249378 ENSG00000249423 ENSG00000249467 ENSG00000249485 ENSG00000249494 ENSG00000249495 ENSG00000249515
ENSG00000249519 ENSG00000249540 ENSG00000249551 ENSG00000249557 ENSG00000249562 ENSG00000249572 ENSG00000249590 ENSG00000249599 ENSG00000249601 ENSG00000249623 ENSG00000249650 ENSG00000249661 ENSG00000249669 ENSG00000249673 ENSG00000249679 ENSG00000249686 ENSG00000249689 ENSG00000249721 ENSG00000249727 ENSG00000249738 ENSG00000249740 ENSG00000249741 ENSG00000249743 ENSG00000249763 ENSG00000249773
ENSG00000249774 ENSG00000249776 ENSG00000249808 ENSG00000249820 ENSG00000249838 ENSG00000249846 ENSG00000249852 ENSG00000249881 ENSG00000249898 ENSG00000249927 ENSG00000249930 ENSG00000249942 ENSG00000249955 ENSG00000249956 ENSG00000249960 ENSG00000249967 ENSG00000249985 ENSG00000249996 ENSG00000250027 ENSG00000250030 ENSG00000250031 ENSG00000250048 ENSG00000250061 ENSG00000250091 ENSG00000250140
ENSG00000250159 ENSG00000250182 ENSG00000250222 ENSG00000250231 ENSG00000250243 ENSG00000250247 ENSG00000250256 ENSG00000250264 ENSG00000250272 ENSG00000250299 ENSG00000250309 ENSG00000250330 ENSG00000250339 ENSG00000250346 ENSG00000250349 ENSG00000250357 ENSG00000250362 ENSG00000250400 ENSG00000250409 ENSG00000250411 ENSG00000250422 ENSG00000250424 ENSG00000250432 ENSG00000250488 ENSG00000250507
ENSG00000250508 ENSG00000250519 ENSG00000250522 ENSG00000250523 ENSG00000250563 ENSG00000250564 ENSG00000250576 ENSG00000250599 ENSG00000250600 ENSG00000250602 ENSG00000250613 ENSG00000250620 ENSG00000250622 ENSG00000250629 ENSG00000250634 ENSG00000250644 ENSG00000250645 ENSG00000250658 ENSG00000250666 ENSG00000250677 ENSG00000250678 ENSG00000250692 ENSG00000250725 ENSG00000250727 ENSG00000250740
ENSG00000250761 ENSG00000250762 ENSG00000250767 ENSG00000250770 ENSG00000250801 ENSG00000250815 ENSG00000250848 ENSG00000250853 ENSG00000250900 ENSG00000250906 ENSG00000250910 ENSG00000250913 ENSG00000250922 ENSG00000250929 ENSG00000250938 ENSG00000250956 ENSG00000250986 ENSG00000250997 ENSG00000251003 ENSG00000251011 ENSG00000251012 ENSG00000251015 ENSG00000251062 ENSG00000251079 ENSG00000251131
ENSG00000251135 ENSG00000251151 ENSG00000251161 ENSG00000251162 ENSG00000251182 ENSG00000251196 ENSG00000251203 ENSG00000251209 ENSG00000251215 ENSG00000251249 ENSG00000251250 ENSG00000251276 ENSG00000251279 ENSG00000251298 ENSG00000251299 ENSG00000251301 ENSG00000251309 ENSG00000251317 ENSG00000251325 ENSG00000251334 ENSG00000251342 ENSG00000251348 ENSG00000251357 ENSG00000251361 ENSG00000251374
ENSG00000251396 ENSG00000251405 ENSG00000251418 ENSG00000251427 ENSG00000251435 ENSG00000251437 ENSG00000251445 ENSG00000251450 ENSG00000251461 ENSG00000251477 ENSG00000251484 ENSG00000251495 ENSG00000251508 ENSG00000251521 ENSG00000251523 ENSG00000251535 ENSG00000251537 ENSG00000251550 ENSG00000251553 ENSG00000251569 ENSG00000251583 ENSG00000251591 ENSG00000251604 ENSG00000251623 ENSG00000251627
ENSG00000251636 ENSG00000251638 ENSG00000251661 ENSG00000251670 ENSG00000251675 ENSG00000251685 ENSG00000251715 ENSG00000251802 ENSG00000251844 ENSG00000251940 ENSG00000251967 ENSG00000251999 ENSG00000252096 ENSG00000252139 ENSG00000252190 ENSG00000252192 ENSG00000252211 ENSG00000252284 ENSG00000252290 ENSG00000252296 ENSG00000252337 ENSG00000252409 ENSG00000252410 ENSG00000252574 ENSG00000252787
ENSG00000252804 ENSG00000252989 ENSG00000253049 ENSG00000253086 ENSG00000253100 ENSG00000253102 ENSG00000253105 ENSG00000253111 ENSG00000253120 ENSG00000253125 ENSG00000253126 ENSG00000253133 ENSG00000253172 ENSG00000253173 ENSG00000253181 ENSG00000253186 ENSG00000253196 ENSG00000253216 ENSG00000253227 ENSG00000253236 ENSG00000253242 ENSG00000253244 ENSG00000253257 ENSG00000253258 ENSG00000253261
ENSG00000253264 ENSG00000253266 ENSG00000253273 ENSG00000253299 ENSG00000253312 ENSG00000253320 ENSG00000253330 ENSG00000253346 ENSG00000253348 ENSG00000253364 ENSG00000253379 ENSG00000253390 ENSG00000253391 ENSG00000253395 ENSG00000253401 ENSG00000253413 ENSG00000253428 ENSG00000253439 ENSG00000253445 ENSG00000253455 ENSG00000253468 ENSG00000253477 ENSG00000253496 ENSG00000253512 ENSG00000253528
ENSG00000253535 ENSG00000253549 ENSG00000253552 ENSG00000253553 ENSG00000253582 ENSG00000253603 ENSG00000253617 ENSG00000253618 ENSG00000253623 ENSG00000253633 ENSG00000253654 ENSG00000253660 ENSG00000253666 ENSG00000253667 ENSG00000253669 ENSG00000253670 ENSG00000253676 ENSG00000253683 ENSG00000253688 ENSG00000253695 ENSG00000253697 ENSG00000253702 ENSG00000253720 ENSG00000253760 ENSG00000253777
ENSG00000253779 ENSG00000253784 ENSG00000253794 ENSG00000253801 ENSG00000253817 ENSG00000253819 ENSG00000253820 ENSG00000253821 ENSG00000253822 ENSG00000253852 ENSG00000253858 ENSG00000253882 ENSG00000253884 ENSG00000253893 ENSG00000253899 ENSG00000253907 ENSG00000253912 ENSG00000253915 ENSG00000253917 ENSG00000253919 ENSG00000253924 ENSG00000253940 ENSG00000253952 ENSG00000253964 ENSG00000253975
ENSG00000253978 ENSG00000253981 ENSG00000253997 ENSG00000254010 ENSG00000254023 ENSG00000254027 ENSG00000254037 ENSG00000254054 ENSG00000254067 ENSG00000254070 ENSG00000254080 ENSG00000254088 ENSG00000254099 ENSG00000254111 ENSG00000254114 ENSG00000254119 ENSG00000254120 ENSG00000254131 ENSG00000254134 ENSG00000254140 ENSG00000254150 ENSG00000254170 ENSG00000254190 ENSG00000254192 ENSG00000254197
ENSG00000254198 ENSG00000254213 ENSG00000254216 ENSG00000254223 ENSG00000254225 ENSG00000254233 ENSG00000254255 ENSG00000254271 ENSG00000254272 ENSG00000254273 ENSG00000254275 ENSG00000254286 ENSG00000254310 ENSG00000254313 ENSG00000254314 ENSG00000254328 ENSG00000254333 ENSG00000254336 ENSG00000254342 ENSG00000254363 ENSG00000254367 ENSG00000254387 ENSG00000254388 ENSG00000254399 ENSG00000254428
ENSG00000254450 ENSG00000254453 ENSG00000254483 ENSG00000254496 ENSG00000254497 ENSG00000254502 ENSG00000254552 ENSG00000254553 ENSG00000254554 ENSG00000254557 ENSG00000254562 ENSG00000254569 ENSG00000254583 ENSG00000254596 ENSG00000254601 ENSG00000254607 ENSG00000254610 ENSG00000254635 ENSG00000254638 ENSG00000254644 ENSG00000254670 ENSG00000254678 ENSG00000254687 ENSG00000254692 ENSG00000254699
ENSG00000254706 ENSG00000254708 ENSG00000254725 ENSG00000254732 ENSG00000254735 ENSG00000254760 ENSG00000254762 ENSG00000254779 ENSG00000254780 ENSG00000254791 ENSG00000254842 ENSG00000254843 ENSG00000254851 ENSG00000254853 ENSG00000254854 ENSG00000254855 ENSG00000254860 ENSG00000254879 ENSG00000254883 ENSG00000254887 ENSG00000254892 ENSG00000254893 ENSG00000254924 ENSG00000254929 ENSG00000254952
ENSG00000254957 ENSG00000254973 ENSG00000254979 ENSG00000254985 ENSG00000255007 ENSG00000255018 ENSG00000255027 ENSG00000255035 ENSG00000255045 ENSG00000255050 ENSG00000255054 ENSG00000255073 ENSG00000255085 ENSG00000255093 ENSG00000255094 ENSG00000255104 ENSG00000255121 ENSG00000255128 ENSG00000255136 ENSG00000255139 ENSG00000255144 ENSG00000255145 ENSG00000255159 ENSG00000255166 ENSG00000255169
ENSG00000255182 ENSG00000255198 ENSG00000255207 ENSG00000255220 ENSG00000255234 ENSG00000255236 ENSG00000255254 ENSG00000255267 ENSG00000255270 ENSG00000255280 ENSG00000255286 ENSG00000255292 ENSG00000255300 ENSG00000255315 ENSG00000255326 ENSG00000255327 ENSG00000255330 ENSG00000255331 ENSG00000255339 ENSG00000255356 ENSG00000255358 ENSG00000255365 ENSG00000255369 ENSG00000255377 ENSG00000255400
ENSG00000255418 ENSG00000255427 ENSG00000255432 ENSG00000255439 ENSG00000255443 ENSG00000255465 ENSG00000255471 ENSG00000255505 ENSG00000255507 ENSG00000255508 ENSG00000255513 ENSG00000255517 ENSG00000255518 ENSG00000255533 ENSG00000255568 ENSG00000255583 ENSG00000255606 ENSG00000255641 ENSG00000255663 ENSG00000255669 ENSG00000255672 ENSG00000255679 ENSG00000255710 ENSG00000255730 ENSG00000255760
ENSG00000255776 ENSG00000255790 ENSG00000255835 ENSG00000255864 ENSG00000255872 ENSG00000255883 ENSG00000255885 ENSG00000255892 ENSG00000255921 ENSG00000255947 ENSG00000255958 ENSG00000255965 ENSG00000255966 ENSG00000255968 ENSG00000255992 ENSG00000256004 ENSG00000256007 ENSG00000256028 ENSG00000256030 ENSG00000256044 ENSG00000256056 ENSG00000256073 ENSG00000256083 ENSG00000256098 ENSG00000256100
ENSG00000256108 ENSG00000256128 ENSG00000256155 ENSG00000256164 ENSG00000256176 ENSG00000256196 ENSG00000256206 ENSG00000256210 ENSG00000256237 ENSG00000256248 ENSG00000256282 ENSG00000256283 ENSG00000256292 ENSG00000256311 ENSG00000256347 ENSG00000256353 ENSG00000256361 ENSG00000256372 ENSG00000256377 ENSG00000256378 ENSG00000256407 ENSG00000256448 ENSG00000256500 ENSG00000256514 ENSG00000256540
ENSG00000256557 ENSG00000256566 ENSG00000256591 ENSG00000256594 ENSG00000256627 ENSG00000256630 ENSG00000256632 ENSG00000256637 ENSG00000256646 ENSG00000256667 ENSG00000256678 ENSG00000256708 ENSG00000256717 ENSG00000256721 ENSG00000256725 ENSG00000256742 ENSG00000256748 ENSG00000256756 ENSG00000256774 ENSG00000256803 ENSG00000256810 ENSG00000256825 ENSG00000256827 ENSG00000256835 ENSG00000256843
ENSG00000256861 ENSG00000256904 ENSG00000256913 ENSG00000256917 ENSG00000256927 ENSG00000256948 ENSG00000256950 ENSG00000256951 ENSG00000256966 ENSG00000256982 ENSG00000256987 ENSG00000256994 ENSG00000257052 ENSG00000257062 ENSG00000257065 ENSG00000257097 ENSG00000257135 ENSG00000257137 ENSG00000257139 ENSG00000257146 ENSG00000257155 ENSG00000257169 ENSG00000257193 ENSG00000257195 ENSG00000257221
ENSG00000257225 ENSG00000257252 ENSG00000257275 ENSG00000257296 ENSG00000257303 ENSG00000257319 ENSG00000257327 ENSG00000257336 ENSG00000257345 ENSG00000257355 ENSG00000257360 ENSG00000257379 ENSG00000257389 ENSG00000257390 ENSG00000257404 ENSG00000257407 ENSG00000257426 ENSG00000257433 ENSG00000257465 ENSG00000257477 ENSG00000257488 ENSG00000257489 ENSG00000257497 ENSG00000257512 ENSG00000257520
ENSG00000257531 ENSG00000257545 ENSG00000257599 ENSG00000257622 ENSG00000257624 ENSG00000257635 ENSG00000257649 ENSG00000257680 ENSG00000257718 ENSG00000257720 ENSG00000257763 ENSG00000257800 ENSG00000257808 ENSG00000257818 ENSG00000257830 ENSG00000257839 ENSG00000257847 ENSG00000257848 ENSG00000257878 ENSG00000257896 ENSG00000257900 ENSG00000257906 ENSG00000257912 ENSG00000257921 ENSG00000257953
ENSG00000257954 ENSG00000257956 ENSG00000257985 ENSG00000257989 ENSG00000257991 ENSG00000257994 ENSG00000257998 ENSG00000258011 ENSG00000258017 ENSG00000258038 ENSG00000258048 ENSG00000258051 ENSG00000258064 ENSG00000258072 ENSG00000258077 ENSG00000258082 ENSG00000258086 ENSG00000258090 ENSG00000258101 ENSG00000258104 ENSG00000258120 ENSG00000258159 ENSG00000258168 ENSG00000258175 ENSG00000258179

Factor: NR3C1 (nuclear receptor subfamily 3 group C member 1)
